# Phencyclidine-Related Disorders

Organism: Homo sapiens
Source: DisGeNET, curated associations
Class: Mental or Behavioral Dysfunction

Associated genes (7):
- CALM1 (calmodulin 1): score 0.30; CTD; 1 papers
- CALM2 (calmodulin 2): score 0.30; CTD; 1 papers
- CAMK2B (calcium/calmodulin dependent protein kinase II beta): score 0.30; CTD; 1 papers
- SCARB1 (scavenger receptor class B member 1): score 0.30; CTD; 1 papers
- FDFT1 (farnesyl-diphosphate farnesyltransferase 1): score 0.30; CTD; 1 papers
- APOL2 (apolipoprotein L2): score 0.30; CTD; 1 papers
- GCC1 (GRIP and coiled-coil domain containing 1): score 0.30; CTD; 1 papers

UMLS: C0236742
